IL1RAP (Homo sapiens): relations recorded in curated interaction databases

IL1RAP interacts with C3orf52 (BioGRID) [PMID 33961781]; CCNI (IntAct/BioGRID) [PMID 21988832]; CD81 (IntAct) [PMID 32900848]; GALNT10 (BioGRID) [PMID 33961781]; H2BC18 (IntAct/BioGRID) [PMID 30021884]; HAVCR2 (IntAct/BioGRID) [PMID 28514442, 33961781]; HNF4A (BIND) [PMID 14988562]; IL18R1 (BioGRID/HPRD) [PMID 8626725]; IL1A (HPRD) [PMID 7775431, 9820540, 9862719, 17507369]; IL1B (IntAct/DIP/HPRD) [PMID 7775431, 9820540, 16306937, 20802483, 22426547]; IL1R1 (IntAct/DIP/BioGRID/HPRD) [PMID 7775431, 9371760, 20802483, 22426547, 24735611]; IL1R2 (IntAct/HPRD) [PMID 9862719, 20802483]; IL1RL2 (BioGRID) [PMID 27307043]; IRAK1 (BioGRID/HPRD) [PMID 9371760, 9374458, 9426216, 24735611]; KPNA1 (IntAct/BioGRID) [PMID 21988832]; MARCHF8 (BioGRID) [PMID 22904187]; MC4R (IntAct/BioGRID) [PMID 21988832]; MYD88 (HPRD) [PMID 9374458, 9430229, 11880380, 17507369]; NRSN1 (BioGRID) [PMID 33961781]; PCDHA12 (IntAct/BioGRID) [PMID 28514442, 33961781]; PCDHGB4 (IntAct/BioGRID) [PMID 28514442, 33961781]; PIK3CA (IntAct) [PMID 34591642]; PIK3R1 (HPRD) [PMID 10373529]; PRKCI (IntAct/BioGRID) [PMID 21988832]; PRPF40A (BIND/IntAct/BioGRID/HPRD) [PMID 15231748].
IL1RAP interacts with PTPRD (BioGRID) [PMID 22357843]; PTPRF (BioGRID) [PMID 22357843]; PTPRS (BioGRID) [PMID 22357843]; RAC1 (BioGRID/HPRD) [PMID 11416133, 31871319]; RAMP3 (BioGRID) [PMID 33961781]; RHOB (BioGRID) [PMID 31871319]; RHOC (BioGRID) [PMID 31871319]; SIDT2 (BioGRID) [PMID 33961781]; SIRPA (HPRD) [PMID 12483539]; SLC31A1 (BioGRID) [PMID 33961781]; SMAD2 (IntAct) [PMID 20195357]; STAT3 (BioGRID/HPRD) [PMID 9923604]; TGOLN2 (BioGRID) [PMID 35696571]; TICAM2 (BIND/IntAct/BioGRID/HPRD) [PMID 12721283]; TMEM74 (BioGRID) [PMID 33961781]; TOLLIP (BioGRID/HPRD) [PMID 10854325, 17113392]; TRAF3 (IntAct/DIP) [PMID 16306937]; TRAF6 (IntAct/DIP) [PMID 16306937]; TRIM67 (BioGRID) [PMID 36215168].
IL1RAP is in a complex with IL1RL1 (CORUM) [PMID 20200353]; KIT (CORUM) [PMID 20200353].